ARGFX
Homo sapiens, Harmonizome dataset JASPAR Predicted Human Transcription Factor Targets 2025

Link: https://ncbi.nlm.nih.gov/gene/503582
Set type: transcription factor
Association: target gene-transcription factor associations predicted using known transcription factor binding site motifs
Measurement: association by computational motif search

Genes (1960):
AKAP17A, H4C15, LIPI, COPS2, GRID2, CST8, DDI2, PRR20E, API5, H3C7, TRIM6-TRIM34, SLCO1B1, OPN1MW3, OR2L13, OR8U1, SLC15A5, VPS72, LURAP1L, SLC26A3, OR4K17, TRPA1, CHGA, OR4K5, ITGA10, TMPRSS15,
PP2D1, DOT1L, SPRY1, OR8H2, OR2L5, FABP9, SMARCAD1, PDE8B, OR4K2, FGF12, GFRA1, POLR1A, OR2L2, TAAR8, CPNE2, EYS, FMO4, KCNJ2, CLEC7A, COL14A1, GPA33, WDR76, GMNC, H2BC4, MACC1,
DSCAM, MSR1, TUSC3, DEFB113, POP5, GNAT3, TRAFD1, KCNJ16, P2RY12, GPHRA, GPR141, HTR3E, GOLGA8N, RFPL4AL1, SMTN, CPA5, SLCO1B3, ZMPSTE24, PMF1-BGLAP, ETFRF1, LYG2, KLB, FCER1A, NPVF, MS4A1,
OR10K2, CYLC2, CANT1, CLEC17A, RBM27, OR14J1, MYH1, CDC14A, TDRD15, ZFHX4, GPR87, WFDC11, HEY2, PTPRQ, KRTAP20-2, ENTHD1, CTR9, MFAP1, PRR23D2, SLC5A12, SCHIP1, CD200R1, OR51L1, DORIP1, KRTAP6-2,
HGD, KRT222, OR4Q3, KCNMB3, ZC3HAV1, CCDC169-SOHLH2, FAABTP, SPRYD4, GLRX, REPIN1, PYDC2, NOX5, DUXB, SRI, DMXL1, OR5V1, LARP1B, TRIM49C, FYCO1, RRH, PIGT, FGB, XIRP2, EPC1, GPR22,
GCM1, METAP2, FCRLB, UBE2E3, OR2G3, AGPAT5, DMAC1, ANGPTL1, MIURF, COL28A1, OR1L4, FPGT-TNNI3K, DLC1, ITFG1, GOLGA8B, FKBP7, DDX60L, CRYBG1, CPA4, GPR21, CXCL10, KLHL41, PCDHB6, DBR1, LCE1D,
ARHGEF33, SCPPPQ1, DRD3, ZCCHC13, PDK4, MRPL48, OR10K1, RIPOR1, SSU72L6, RFPL4A, MYH15, MINDY2, ABCB1, DNAI7, TRPM8, OR5L2, GOLGA8T, GOLGA8H, MAPRE2, SPDYE8, GJE1, FRMPD4, MRNIP, PCDHA10, DEFB114,
BRINP2, DEFB130A, GRAMD2B, MPV17L, DEFB112, L3MBTL1, NEBL, CD163, ZBTB8A, CFHR3, UBN2, NDEL1, CMKLR2, ALG10B, GOLGA8J, RRAGB, OR2L3, TRIM51, NEO1, ZNF536, GPR52, TRAPPC3L, NDST4, ARHGEF9, OR10AG1,
ASB14, TRIM22, FNDC7, CASP10, CD200R1L, SSU72L3, CRYAB, ABCA10, METTL2B, OMD, NIPSNAP3A, HRNR, BUB1B-PAK6, CDC42SE2, SYT1, OR2J3, TPBG, ZFAND2B, CPB2, OR2T11, TCERG1, CTNNB1, PAPOLG, NPIPB6, MYL7,
TRIM64, TRIM13, OR4M2B, ECM2, IFIT1, OR4C6, EPYC, PPIG, RBM33-DT, THSD1, RAPGEF3, CENPF, SLC38A1, YY2, DEFB130B, ATP12A, EMB, ASB11, OR4S2, SULT1E1, GABRG1, OR4Q2, OR5D18, OPN5, RNF180,
PCDHGA7, OR51T1, OR10G8, C8B, MUC15, OR52N4, OR5AL1, SMCO3, LIPK, COL4A6, COL4A5, CRB1, MACROH2A2, GPR15, GPR65, OR2AP1, CNTNAP2, OR9I1, ATG7, CDKN3, ERMN, CYP7A1, MARCKS, SELENOI, SCGB2A2,
OR4A47, CD1E, IMPG1, PLSCR5, FOLR2, CCDC175, SLC22A1, SQOR, TMEM167B, POT1, GTPBP1, ALMS1, KIF2B, ATP13A5, OR5AC2, METTL2A, SLITRK6, OTOL1, MFN1, KRTAP3-2, RASSF6, DTX4, NAALAD2, WDR17, OR10R2,
OR13A1, USP43, GYS2, GLIS3, OR4N5, NANOS1, DHRS9, MEI4, MYPN, TOM1, FMN2, MALRD1, IFITM3, ARID1B, C8A, PCDHGA2, OTOGL, RFPL1, C1QTNF1, HSD17B11, ANKEF1, COPS4, TNFAIP6, FEZF2, MAGED4,
SNTG1, ABCC11, ANKRD33, ZNF664, CDK7, SMG8, IDO1, BTNL2, GPR160, GABPA, ST8SIA5, F13B, MAF1, PKN2, ANKFN1, MITF, SUMO4, DPP10, LY6G6F, SPARCL1, KLRC4-KLRK1, IBSP, AKR1C1, SLC31A2, NUBPL,
HAPLN1, UPF1, ATXN7L3B, CFH, TATDN2, CFAP299, OR5L1, OR4F17, NME9, APBB1IP, IMMP1L, CAPN7, TRIP4, PCLAF, LUZP2, ZMAT4, OR8H3, NOX3, HESX1, LRRN3, GSTA1, SCYL2, ZNF117, ERV3-1, IGSF6,
ERMP1, SSU72L5, HIVEP3, OR7C2, CLCN5, OR1C1, DBF4B, HECA, OR2L8, STARD3NL, ZRANB1, PLN, ZNF124, GNG12, GLYATL3, OR8S1, ETNK1, PRKG2, CRLS1, CREBRF, GRWD1, TAX1BP1, DGKB, FABP2, GOLGA1,
FOXC2, CDC73, PCDHA5, CFHR4, DTHD1, MIPEP, ARTN, DNM3, OCLN, RGS1, RNLS, TRPS1, C6orf89, CFAP73, PMEL, RNF125, RNASE7, PDE6H, PTP4A1, ZNF267, APOOL, SEH1L, ACSS3, SLC9A4, GALNT5,
GFRAL, CCDC152, DEFB119, AKR1C4, KRTAP15-1, RNASE12, CTIF, LYRM7, NANS, SORBS2, IL12RB2, GABRA1, ACY1, ZKSCAN3, COX15, CREB5, MEF2C, SFTA2, EHF, ZNF596, NDUFA8, ATL1, KLRC2, SEMA3C, SMARCA4,
OR2T33, SLC25A46, CFAP300, PRAMEF26, UNCX, OR13G1, MYH4, RNFT1, PCDHGB3, MAT2B, IMPG2, RIPK2, NPIPB7, PCED1B, CYLC1, THADA, OR7A5, OR7C1, ABCA9, PGC, ADAM20, MTUS2, PLA2G4A, RMDN2, JPT1,
RPL30, ZNF519, DEFB110, OR51M1, SNRPN, CXXC1, POLR1B, PM20D2, OR4P4, ZNF559, TAS2R7, DKK2, KRTAP19-3, TAS2R9, MED17, PRPSAP2, CPLX4, OR10A7, KRT20, CR2, SUGCT, PAMR1, IL17F, TTC39C, DUSP28,
OR4D10, POTEF, OR5H1, CUBN, OR2M3, OR10G3, HTN1, SLC13A1, SLC26A2, STAP1, CLDN12, MGP, CACNG8, VN1R5, OR8G1, NUSAP1, PPP1R36, BMX, DEFB107B, NUP155, KRTAP4-8, LPAR4, SEPTIN14, SLC27A2, RBL1,
MS4A2, SEC24A, GIMD1, ANO3, TMPRSS11A, GNG11, TIPARP, INTS6L, PDE12, MAB21L2, COLEC10, ARHGEF7, RAB11A, SPRR2E, DCAF8L2, SMC4, GLRB, OR8J3, RGL4, DYRK1A, JADE1, SNX7, A1CF, SLC35G1, TMEM218,
MON1B, PPP1R2C, HJV, PRPF38B, MBNL1, THEMIS, H2BN1, ANKS1A, TAF11, IFT88, GLYAT, PCDHGB1, NME5, GGA1, MS4A5, KLF7, MARCHF2, LRRC39, KRTAP2-3, TEX50, ADGRL2, CXCL9, EFCAB3, EIF5, HTN3,
OR5T1, CCZ1B, SPTA1, ZNF396, ARFIP1, SLC11A2, PTX3, OR2M2, MMP13, ATG10, TMEM156, INPP1, OR13C2, PRODH2, TSPAN33, GABRR2, OR2H2, OR5H14, ACLY, ACMSD, CTSS, IFNW1, TPCN1, DRC10, LIPM,
TRIML2, ZNF235, OR4K14, PTPRC, AEN, ZBED1, LGALS9C, BPIFB6, GP6, ZNF76, LYPD6, IVD, CHCHD1, PLGLB1, ADH7, OR2T8, CHAMP1, MYH8, OR1L6, FBXO45, PRAMEF7, UBR1, SAYSD1, MAB21L1, CWC22,
FKBP14, VAPB, PDHX, OR2B6, LOC101928965, TREML1, CYP4A22, ROS1, KLHL4, PACRGL, SAMD9, DUXA, GABRR3, AMTN, TMEM225B, SMU1, TSLIG3B, TRIM48, OR4K1, TMEM39B, SLC35A1, RPAIN, RAD54L, AGR2, PIK3C3,
AASS, SUMF1, MSS51, ASPN, LECT2, MPZL3, CHD3, FOSL2, ASXL3, OXT, OR52J3, WDTC1, IFNA21, PHF3, EQTN, OR56A1, DENR, NRDE2, RIMBP2, NENF, UGT2A2, KCTD20, PXT1, CLEC12A, KRABD5,
COMMD3-BMI1, PRAMEF14, SYNJ2BP-COX16, GSTA5, MNS1, CLEC12B, OR11H7, SULT1B1, OLR1, UVRAG, NSG1, SPZ1, RUBCNL, SPATS2, KRTAP10-11, FKBP1C, ZAR1, ACOD1, OR14L1, RPS24, LY86, OR6C65, TRPC6, SH3YL1, RBMXL2,
OR6C6, EXT2, RNASE9, PDE6C, HSD17B12, CGRRF1, LMO3, CTAGE8, PNKD, EPB41L1, PHEX, CISD1, SP140, SEC23A, SLITRK4, RBPJ, ATP5F1D, PHF24, ASMT, ALG13, PRAMEF9, DHTKD1, CGGBP1, RD3L, KNSTRN,
INO80B, CD300E, OR5D16, MPP2, AMBN, BCO2, OR4E2, AIM2, UBR3, DYTN, REG3G, SCAF1, OR1L3, FIG4, RPS23, H2AC11, SPATA6L, ZNF551, CLEC6A, PAICS, OR52H1, OPN3, VDAC2, MRPL3, CDK10,
PHF11, CCL25, ASDURF, TNRC6A, UTP6, PPFIBP1, WDR3, CD19, DEFA1B, DEFA3, DEFA1, GDA, ZNF852, EBLN1, PPP4R4, SSUH2, PLGLB2, TRMU, RBBP8, ODAM, ACVR1B, HEPH, MRPS35, CORO1A, CAMKK2,
OR5M1, SGMS2, CCDC70, MRGPRX3, SIDT1, OCRL, TPH2, CHMP1B, RPP30, GFM1, APH1B, MYO1A, TAF6L, RPL36, PRC1, NSRP1, CRB3, GTF2IRD1, CCDC144A, RNF148, SMPDL3A, TBC1D13, GRPR, ZNF559-ZNF177, DAND5,
AGTR1, OR11H4, MAGT1, LRRC37A2, NAP1L5, FBXO28, PIP5K1A, RBM44, JMY, DMGDH, RDH8, CYP3A7-CYP3A51P, POLR2J3, LY6G6F-LY6G6D, OR2A14, NEIL3, RAB25, ZFYVE19, SUB1, CRIPT, SLC3A1, WDPCP, GTF2H2C, ATAD2, HLA-E,
NUP214, P2RY8, TANK, CPAMD8, MPZL1, THBS2, RBM14-RBM4, COX10, SCO1, GRIA1, VANGL2, CDKL4, STAM, FAM240A, EVI5, IFNAR1, GJA8, ELMOD1, ZNF195, OR6Y1, TNFAIP3, ITGAV, TPX2, AK5, ERC2,
ASB4, SERPINC1, CHCHD2, SIN3A, POU2F1, FAM240B, SNX2, CHIC1, BRD3OS, XPOT, CXCL11, FANCC, OR5H15, DNPEP, SLC40A1, TMEM63B, MORC4, LHX8, PPP1R3A, POLM, ELK4, CYLD, HMSD, CXXC4, KRT23,
GSTA2, ARHGEF10L, ZNF585A, HLA-DOB, SELENOK, CLPSL1, MSX2, OR4N2, OR8B3, IFNE, GIMAP2, POLR3F, NKAPL, KRT24, KRTAP6-3, MAP2K7, DLX1, SLC24A4, CEACAM21, FLG2, OR2D3, BCAS4, FAM47E-STBD1, SALL4, SAMD9L,
ADAM2, CLCN3, BLK, IL15, MSRB3, TAAR9, RNASEL, NIT1, PFDN2, KLHL12, CYP2C8, TNRC18, EIF4H, OR5D3, CD69, TNFRSF11B, DDX27, ACSM4, EVA1A, TSPAN19, LRRIQ1, GABRG2, GUCY2D, STRADB, OR9G9,
GHRHR, OR52N5, FAM177B, SNX12, KIAA1210, ZSCAN30, ABCA13, LSM8, GLRX2, CABLES1, MTFP1, ZNF462, ZNF879, ELP4, ARL6IP6, TMEM126A, TYRO3, ABCC9, MED23, ENPP3, CLDN17, KRTAP21-3, THEM4, OR9K2, ALDH1A3,
OAZ3, AIMP1, BCS1L, MLIP, FUT2, ACAD10, KRT28, TEX15, GYPE, COX6C, LRRC70, IMP4, ZNF705A, IFNG, KRTAP10-8, PRR27, OR4B1, SPATA13, CCDC172, NDNF, COPS3, FGL1, OR4L1, ZNF595, WFDC3,
DNTTIP1, SCG3, SNX24, HLA-DQB2, CLCA4, OR56B2, PNN, PARP1, PRKCH, PITRM1, PLXNC1, AARD, PAPLN, IFT22, KBTBD2, CLK4, ZPLD1, GPR183, NME4, CMC2, SPDYE11, TMEM179, SPDYE12, CCDC169, PCDHGA10,
ATP11C, PDE7B, CTLA4, ETFBKMT, UQCRHL, LCOR, FPR1, GALNTL6, ECT2L, PITPNC1, MANBAL, ACTL7A, MSGN1, CLEC1B, ABCB5, OR5AR1, KLHL10, NT5C3B, CCDC192, CAV2, PCDHGA5, NBEAL1, H4C7, ZBED3, TUBB6,
ERVV-1, MIX23, RB1CC1, TAS2R39, GP2, SPO11, OLFML3, MORF4L2, LEKR1, DTX2, ZNF728, NPIPB11, ZNF620, ZNF619, NEUROD6, PLAAT3, SERTM2, TOGARAM2, MC2R, ERCC1, KRTAP2-2, SRFBP1, BAZ1A, BMP10, PSMA7,
DSPP, GULP1, ITGBL1, TGFB1I1, ARHGEF26, HSPB3, EED, ARHGAP11B, OR5F1, APPL1, FSD1L, GPRC6A, CD86, GFI1B, DDX46, CD163L1, TNKS, FGFR4, PCDHB15, HOOK3, OR4C15, OR51F1, PRKG1, C1S, OPRPN,
ANKRD42-DT, IQCJ, NR2F2, OR10G9, TMPRSS11D, CSNK2A2IP, GLMN, PCDHB16, RGS18, OR10A3, LGALS3, DPH2, TFAP2D, MGAT4A, UQCRC2, NAE1, EZHIP, MED27, TMEM165, MRPS30, CCDC178, TFEC, CELA2B, OR4C45, PROX1,
FAM174B, FRG2C, SPINK13, IL31RA, PEX7, OR52K1, OOSP1, MTG1, TECRL, INVS, TRIM49D2, RGS20, CLTC, RPL4, ZNF410, TMPO, NOCT, SPINT4, HIF1AN, JAGN1, UGT3A1, MGAT4C, POLG2, MSL3B, OR14C36,
MRPL40, OR9A2, PSKH2, PREX2, SLC25A5, OR8K1, BEST3, TAS2R3, UGT1A1, TGFB2, ZMIZ2, RYR1, SPATA31F1, RPS6KA6, LACTB2, MORN5, ZEB2, H3C13, BARHL1, SPAST, PBDC1, RAB18, PPM1B, SPAG6, TMEM254,
CTXN3, NCAM1, RPS8, GATB, TCEAL7, NLN, SKA3, CDADC1, GNL2, OR51A7, PDILT, RNF133, IL13RA2, TSPAN6, KIAA0586, UBA3, DCLRE1B, ANKUB1, DNASE2B, HTATIP2, NR3C1, EHHADH, CD36, MTRFR, DDR2,
EIF4G1, BPIFC, FERMT3, PCGF6, MTR, OR5A2, OR13C5, SMIM18, BBOX1, OR4D11, SLC14A1, OR5B2, PROP1, OR5I1, TAF1D, NUBP2, ENPEP, VPS35L, ZNF107, CORT, CFAP65, UBE2NL, ABCA6, ASB15, SLC28A2,
TAF2, CD9, GAREM1, IRAK2, ISCU, PKP2, SMIM15, SLC38A9, FOXN3, MS4A6E, METTL22, MPG, KIAA0408, VSIG2, CDH20, HTR2A, OR13C4, FMO3, DAPK1, SYT14, OR6K3, PALLD, BROX, G6PC2, OR51V1,
ZIM3, MYOCD, GARIN4, SCN3A, ANTXRL, TXNIP, TMC3, GOLGA8Q, FUNDC2, TRIM40, OR2A1, CRYGC, SH3BGRL, HMGN5, MYH10, TAFA3, RFTN2, CUL9, OSBPL9, SGCG, ZBBX, IGSF23, TIAM2, FOXO4, ZFX,
PLEKHF2, PCDHB13, MIER3, FAM47C, ATP6V0A1, EXOSC3, PDSS1, OR5M3, STS, OR10J1, DEFB108B, LCE3C, MARCHF6, FASN, FUT5, MYRIP, HSD17B13, PITX2, SLC22A7, PFKM, KDM4F, MMP10, PRRC2C, ACVRL1, OR52A1,
CT83, VMA21, CLDN18, PLEKHG5, RAB33B, PNRC1, GASK1A, GLCCI1, RBMS3, PTPN22, MYOT, CNOT2, SMCO1, SOSTDC1, SEMA4B, PCDHGB2, SZT2, MED8, ACP3, PTPMT1, PCDHA7, MYO16, PHKA1, LEAP2, COQ10B,
KRTAP4-3, OSTN, ACSM1, UBA5, FCAR, NPFFR2, CNGB3, ACSM2A, PTN, ERBIN, ATF7, KDSR-DT, RTRAF, CD84, FSHR, TMC1, PCCB, TAS2R8, NOSTRIN, OR10T2, GIMAP4, KNL1, KL, EEF1AKMT4-ECE2, TEK,
IL18, DYNC1I1, NKAPD1, CCL18, ACRV1, SYT4, ZNF789, TMED7-TICAM2, CAPN11, TMEM207, ZNF215, ST13, ZNF677, FBXO40, CPHXL, POLR3G, OR52B6, ZNF705G, COMMD3, CMTM7, SUN2, FAM24A, STIM2, TRIM26, NECAP1,
PCDHGA12, HSFY1, BPNT1, GALNT18, DHRS2, OR8I2, WDR11, OR5H6, DPRX, RPTN, SDAD1, DDX60, ASCL3, HPS3, VIT, CCDC54, ADAMTS19, RPL36AL, MOGAT2, ZNF729, SPATA31F3, BCAS2, STEAP2, TPTE, OR10H4,
LITAFD, PRPS1L1, FGL2, OR4M1, SYK, TPRN, ZNF738, OR14A2, OBI1, STK16, GLB1L, GLIPR1, F8, DHX30, ICOS, SNRNP48, UFC1, SGSM1, NUP205, TYR, ADGB, ZNF2, NEUROD4, RALGPS2, ADH6,
PLAAT4, CTAGE15, SLC25A44, RWDD2A, EPCIP, PIGG, FBXO25, ZNF721, RDH12, IPO11, NWD1, PGM1, AADACL4, PAQR3, GABRP, DHDDS, LUM, PMPCB, RPL27, SLC60A1, KRTAP19-6, GARIN1B, COL6A5, KTN1, COX7A2L,
MBOAT4, EFCAB11, TDP1, SPMAP2L, NOL6, SPATA31H1, FAM47B, LRRC69, IFNA17, ANKRD44, SATB2, IFT54, FZD6, GUCA1C, CUL5, SEMA6A, TMEM33, ZNF490, KERA, HAO1, PRDM7, NUF2, SYNJ2BP, AP4S1, CD83,
LPA, FSBP, TAAR1, IL20RB, GCG, UBXN4, HDAC1, GZMH, DYNAP, KCNRG, TAS2R10, KRTAP7-1, KRTAP21-2, NBPF19, SERPINA9, ZEB1, MS4A6A, DNAH9, CYCS, IMMP2L, PYROXD1, NPM1, KRTAP6-1, LRRIQ3, ST8SIA2,
RBM46, GPHN, GUCY1A1, NDUFAF5, RNF217, PCDHB11, ZNF737, PHF8, TMEM17, CR1, ADPRHL1, USH2A, KIF3A, USO1, COL5A2, NMUR2, ITM2B, OR52E4, CZIB, ZNF594, CFAP107, CACYBP, DPY19L4, ABCC1, TRIM49,
KCNN4, TNNC1, TRMT61B, GCSAM, OR2A7, CFAP126, ZNF17, TMEM139, DSG4, MYCT1, OR2AG1, CCDC126, SH2D3C, SPMIP10, H3-4, PCDHB3, WWTR1, OR2J2, SAA2, RSPH14, FAM186A, NDST1, PDIA5, ARHGAP24, KLRK1,
FSIP2, OR10H3, TNFRSF19, BMP4, OR51A4, HMMR, RBL2, CNTF, GLRA3, BTN3A3, FBXL5, ZBED11, PVRIG, ARSG, SLAMF7, LRIT3, FGA, THSD4, PCDHGA6, XIAP, PCNP, CD2AP, FABP7, TGM3, CP,
SUDS3, SLC39A14, H2AC25, B4GALNT2, HHAT, OR13C8, AQP9, UPRT, RPS6KB1, TUBD1, RTCA, CLRN1, PAPOLA, FRMD4A, A2M, BPIFA3, IL26, NUP133, RPA3, VLDLR, NLRP1, TMEM212, DAOA, CYB5R2, PLS3,
RFXAP, H2BC13, SLAMF6, PEX39, JAM3, GYG1, RIPK1, GABRA2, C1QTNF9, EPCAM, RNASEK, LCMT1, OSTC, SSX2B, LYRM9, RAVER2, GC, EXOSC10, MZT1, GADD45A, ISL2, RMND1, DCPH1, TRIM51G, STK31,
ATP6V0E1, OR2AK2, NUDT12, OVCH2, TMEM268, NAXE, CDH10, PLAAT2, FABP12, XCL2, SRD5A3, HLA-B, ZNF718, WDR64, AHR, CEP126, POU2AF2, AK9, BCAP29, DEFB128, PCDHB14, LPGAT1, TRPC1, KRTAP19-5, TRHR,
SACS, IDO2, TGFBR1, FAM131A, IYD, UCHL1, VRK2, LIMK2, NEU2, KPLCE, UBQLNL, MRO, NLRP2B, SLC35F3, TASOR2, WWC1, PTPRE, MAGEB5, OR1N2, PHB1, XTBD1, RASSF9, GADL1, CYP2S1, XKRX,
CHCHD7, IQCB1, DMAP1, ROCK2, RNF214, LCLAT1, OTOR, PABIR1, NEMF, SMIM43, S1PR1, ZNF397, GOSR1, STXBP5, DCTN6, CTSH, KRTAP4-9, LOC100996750, ASB17, PLIN4, PSKH1, PBXIP1, CA14, GZMA, RIT2,
OR13D1, DCBLD1, OR4K13, SHROOM3, LDHB, SCAMP1, HYDIN, RHAG, THAP6, DHDH, TTR, RASGRP3, DEFA5, OR2T1, COX7A2, TAFA2, SEC24C, XK, AKR1E2, ARHGAP18, SOAT1, TMX2, PDCL3, FOSB, PSMF1,
NR5A2, CD70, NFIA, ABHD5, IRF1, OTX2, KRT26, CDH19, HMGXB4, METTL4, MAGIX, NDC80, ALDH8A1, FAH, PTPRZ1, ALPK2, DKK1, CHAC2, TSGA13, H3-3A, HADHB, HTR3C, IL1RAPL2, ADAMDEC1, TMEM39A,
POGLUT1, OR6C2, OR52P1, ALDH3B2, BAMBI, TRAPPC8, TAF7, SEC22A, OR51E2, OR51C1, MYL6B, GDF10, AKAP6, GMNN, PFKFB2, DNAJC12, TAS2R41, COX7B, CADPS2, GLIPR1L2, YIF1B, NUDT7, LRRC59, FMNL1-AS1, DCTN3,
SMIM40, DMTF1, CA13, PBX1, SPDYA, OR2Z1, MMP7, FYB1, OR8A1, KLRC4, ZNF445, NXT1, RAB43, SLC39A10, GNL3, ASIC2, WIPI2, SLC22A10, MYO3B, ZNF556, GALNT1, ZNF681, NLGN3, SGCD, KANSL3,
FER1L5, CADPS, RPS11, CNOT8, LRRC8D, OR2M4, HBZ, ARHGAP33, THSD7A, SMPDL3B, AKTIP, MICAL2, OR5M9, TMEM186, SLC26A7, TRIM60, ARMCX3, PCDHGC3, PRAMEF15, MRPL15, MRGPRX1, OTX1, CAMLG, AMER3, MTMR14,
PLPP6, PGM5, ZFP2, LUC7L2, BDH1, B4GALT3, SULT6B1, CPM, LYPLAL1, MFSD11, NPIPA5, PRAMEF12, ZNF23, TRRAP, ADAM32, NSMCE1, SYNGAP1, RPL21, BBS2, TEX13D, NCOR1, RPL6, VMP1, MED4, G6PC3,
ZNG1F, TRIM49B, OR3A1, PPARGC1A, CD302, CFAP36, ISOC1, GLIPR1L1, RPA4, KRTAP13-4, IL17B, NNT, PNPO, SPINK8, ARK2C, CDK1, GDI2, ZCCHC17, SNRNP40, CLRN3, ST6GALNAC5, TBX18, LARP4, TAF1, SIRPA,
TRIM64C, STIL, RNF181, PSMA4, VPS41, SLC9B2, MRPL54, PCDHA3, CFAP54, PLCXD3, CEP97, MEPE, DPPA4, BCL6, MYRFL, OR2A25, PMIS2, PLG, DEGS1, KCTD5, TRNAU1AP, PMM2, LMO2, TMEM102, PTPN11,
H2AC12, ATXN3L, TRIM77, CNGA3, AGTR2, GPR158, SRSF8, SCYGR1, RPS26, LYZL1, RBM8A, NRXN1, RBM17, KDM3B, RGPD1, IL21, CALHM4, ZG16, KRT39, REC114, N4BP1, FAM107B, ZFC3H1, KRT34, DNAJC17,
MYL5, MDM4, TIMM22, LGALS8, PEX19, GPATCH4, SAP30, MRLN, ZC2HC1A, RNF17, NR2F1, OR1J2, ATP5PB, IKZF3, CENPI, OR56B1, GINM1, RPS3, STK11IP, RNF8, CERS2, ZNF766, COASY, ETAA1, CFAP161,
CFAP45, TMEM52B, OR13H1, ARL4D, MEI1, ACTR3B, KLC3, PCBP4, STT3A, NUP85, CCDC9, MAPK15, ARHGEF15, PRMT1, RNF10, SCYGR8, SLC71A2, ZNF658, PCCA, CEP85, DDX18, MCU, RNASEH2B, ANKRD54, BEX3,
NDUFS5, SLC19A3, LIPH, PLSCR3, USP8, CLCA1, PELI2, OR4S1, PSMC1, NMS
